GO term: actin filament-based movement
Species: Rattus norvegicus
Database: Gene Ontology annotations
Description: Movement of organelles or other particles along actin filaments, or sliding of actin filaments past each other, mediated by motor proteins.
Identifier: GO:0030048
Parent terms: is a actin filament-based process
Child terms with annotated genes: vesicle transport along actin filament (5); nuclear migration along microfilament (2); mitochondrion migration along actin filament (1); actin-mediated cell contraction (67)
Aspect: biological process
Evidence codes: IBA biological aspect of ancestor; IDA direct assay; IEA electronic annotation; ISO sequence orthology; ISS sequence or structural similarity

Genes annotated directly (8):
- Actc1 (actin, alpha, cardiac muscle 1): involved in, ISO
- Myh9 (myosin, heavy chain 9): acts upstream of or within, ISO | involved in, ISS; ISO
- Myo1b (myosin Ib): involved in, IDA PMID:17298083; IBA
- Myo5a (myosin VA): acts upstream of or within, ISO | involved in, IDA PMID:16030255; IEA
- Myo6 (myosin VI): involved in, ISO
- Myo7a (myosin VIIA): involved in, IDA PMID:12466270; IEA; ISO
- Myo9b (myosin IXb): involved in, IEA; ISS; IBA; ISO
- Wipf1 (WAS/WASL interacting protein family, member 1): acts upstream of or within, ISO | involved in, IBA

Genes annotated directly: involved in, IBA (6):
Myo7b, Myo1a, Myo1g, Myo1h, Myo1d, Myo1c

Genes annotated directly: acts upstream of or within, ISO (5):
- Wasf2 (WASP family member 2)
- Myh14 (myosin heavy chain 14)
- Myh10 (myosin heavy chain 10)
- Myh6 (myosin heavy chain 6)
- Was (WASP actin nucleation promoting factor)

Further genes annotated to more specific terms (70):
- Kcnq1 (potassium voltage-gated channel subfamily Q member 1)
- Luzp1 (leucine zipper protein 1)
- Kcne5 (potassium voltage-gated channel subfamily E regulatory subunit 5)
- Sun2 (Sad1 and UNC84 domain containing 2)
- LOC102551071 (myosin light polypeptide 6-like)
- Pard3 (par-3 family cell polarity regulator)
- Scn3b (sodium voltage-gated channel beta subunit 3)
- Frmd6 (FERM domain containing 6)
- Ryr2 (ryanodine receptor 2)
- Kcnh2 (potassium voltage-gated channel subfamily H member 2)
- Dlg1 (discs large MAGUK scaffold protein 1)
- Kcne2 (potassium voltage-gated channel subfamily E regulatory subunit 2)
- Kcnn2 (potassium calcium-activated channel subfamily N member 2)
- Qki (QKI, KH domain containing RNA binding)
- Cacnb2 (calcium voltage-gated channel auxiliary subunit beta 2)
- Cacna1c (calcium voltage-gated channel subunit alpha1 C)
- Pik3ca (phosphatidylinositol-4,5-bisphosphate 3-kinase, catalytic subunit alpha)
- Nup155 (nucleoporin 155)
- Gpd1l (glycerol-3-phosphate dehydrogenase 1 like)
- Scn1a (sodium voltage-gated channel alpha subunit 1)
- Fnbp1l (formin binding protein 1-like)
- Scn2b (sodium voltage-gated channel beta subunit 2)
- Tnnt2 (troponin T2, cardiac type)
- Myo19 (myosin XIX)
- Epb41l5 (erythrocyte membrane protein band 4.1 like 5)
- C16h10orf71 (similar to human chromosome 10 open reading frame 71)
- Kcna5 (potassium voltage-gated channel subfamily A member 5)
- Abcc9 (ATP binding cassette subfamily C member 9)
- Snta1 (syntrophin, alpha 1)
- Kcne4 (potassium voltage-gated channel subfamily E regulatory subunit 4)
- Camk2d (calcium/calmodulin-dependent protein kinase II delta)
- Cacna2d1 (calcium voltage-gated channel auxiliary subunit alpha2delta 1)
- Kcnd3 (potassium voltage-gated channel subfamily D member 3)
- Tpm1 (tropomyosin 1)
- Cacna1g (calcium voltage-gated channel subunit alpha1 G)
- Scn4b (sodium voltage-gated channel beta subunit 4)
- Ank2 (ankyrin 2)
- Kcnj5 (potassium inwardly-rectifying channel, subfamily J, member 5)
- Gja5 (gap junction protein, alpha 5)
- Myh8 (myosin heavy chain 8)
- Cacna1d (calcium voltage-gated channel subunit alpha1 D)
- Scn1b (sodium voltage-gated channel beta subunit 1)
- Myh7 (myosin heavy chain 7)
- Gsn (gelsolin)
- Myl6l2 (myosin light chain 6 like 2)
- Wasl (WASP like actin nucleation promoting factor)
- Vil1 (villin 1)
- Parva (parvin, alpha)
- Kcnj2 (potassium inwardly-rectifying channel, subfamily J, member 2)
- Tnnc1 (troponin C1, slow skeletal and cardiac type)
- Pdpn (podoplanin)
- Ikzf2 (IKAROS family zinc finger 2)
- Kcne1 (potassium voltage-gated channel subfamily E regulatory subunit 1)
- Kcnj8 (potassium inwardly-rectifying channel, subfamily J, member 8)
- Myl6 (myosin light chain 6)
- Epdr1 (ependymin related 1)
- Scn5a (sodium voltage-gated channel alpha subunit 5)
- Limch1 (LIM and calponin homology domains 1)
- Emp2 (epithelial membrane protein 2)
- Ccdc88c (coiled-coil and HOOK domain protein 88C)
- Shtn1 (shootin 1)
- Rock1 (Rho-associated coiled-coil containing protein kinase 1)
- Kcne3 (potassium voltage-gated channel subfamily E regulatory subunit 3)
- Sgcd (sarcoglycan, delta)
- Uty (ubiquitously transcribed tetratricopeptide repeat containing, Y-linked)
- Slc9a1 (solute carrier family 9 member A1)
- Syne2 (spectrin repeat containing nuclear envelope protein 2)
- Pkp2 (plakophilin 2)
- Cav3 (caveolin 3)
- Actn4 (actinin alpha 4)
